Organism: Schizosaccharomyces pombe
Source: PomBase single-locus phenotype annotations

Genes whose perturbation gives this phenotype (4):
- zhf1 (ER zinc importer, CDF family, Zhf1): zhf1delta (deletion, Substance quantification) PMID:18637840
- zip2 (zinc transporter): zip2delta (deletion, Substance quantification) PMID:18637840
- zip3 (ZIP zinc transporter 1): zip3delta (deletion, Substance quantification) PMID:18637840
- zrt1 (high-affinity Zn(2+) transporter Zrt1): zrt1delta (deletion, Substance quantification) PMID:18637840

Phenotype: normal cellular molybdenum level
A cell phenotype observed in the vegetative growth phase of the life cycle in which the amount of molybdenum ion measured in a cell is normal (i.e. indistinguishable from wild type).
Identifier: FYPO:0001541
Synonyms: normal cellular molybdenum ion level; normal cellular molybdenum level during vegetative growth
Parent terms: is a normal level of substance in cell during vegetative growth
